Gene list: PMC7725734-mmc1.xlsx-up-regulated lg2FC 1 Padj 0 001-Unnamed 8
Species: Homo sapiens
Database: Enrichr library Rummagene signatures
Study: PMC7725734
Set type: gene sets mined from supplementary tables of open-access papers
Resource: https://rummagene.com/

Labelled up (1689):
A4GALT, AARD, ABCB11, ABCB5, ABCC2, ABHD17C, ABL2, ABRACL, ABTB2, ACBD5, ACER2, ACHE, ACIN1, ACOX1, ACP5, ACVR1B, ACVR2A, ACVRL1, ADAMTS4, ADAP2, ADAT3, ADCY10, ADM, ADRB2, AFTPH,
AGER, AGPAT5, AGT, AHR, AHSA1, AICDA, AIPL1, AK6, AKAP5, AKAP8L, AKR1B1, AKR1B10, AKR1B15, AKR1C1, AKR1C2, AKR1C3, AKR1C4, ALAS1, ALDH8A1, ALKBH1, ALLC, AMH, AMMECR1L, AMY1A, AMY1B,
AMY1C, AMY2A, AMY2B, ANGPT2, ANGPTL4, ANKRD10, ANKRD46, AOC2, AOC3, AP1AR, APCDD1, APOE, APOL1, APOL2, AQP3, ARC, AREG, ARHGAP24, ARHGAP26, ARHGAP30, ARHGAP45, ARHGEF3, ARHGEF39, ARID3B, ARID3C,
ARID4A, ARL5B, ARL6IP1, ARL8A, ARMC5, ARMCX1, ARPP19, ARRDC2, ARRDC3, ART3, ASAH1, ASGR1, ASPA, ATAT1, ATCAY, ATF3, ATF5, ATF7IP2, ATG12, ATG14, ATG2A, ATMIN, ATOH7, ATOSB, ATP1B2,
ATP1B3, ATP2A1, ATP5F1E, ATP5F1EP2, ATP6V0B, ATP6V0C, ATP6V0D2, ATP6V1G1, ATXN7L2, ATXN7L3, AURKC, AVIL, B2M, B3GNT2, B3GNT5, B3GNT6, B4GALT3, B4GALT5, BAG1, BAIAP3, BATF2, BBC3, BCL2A1, BCL2L1, BCL2L11,
BCL2L15, BCL6, BCL7A, BCL7B, BEST2, BEX1, BEX2, BEX4, BHLHE40, BHMT2, BIRC3, BLOC1S2, BMF, BMI1, BMP2, BMP7, BNIPL, BORCS7, BPGM, BRAP, BRD2, BRDT, BRI3, BSCL2, BST2,
BTG1, BTG2, BTG3, C1QL1, C2CD2L, C5AR2, CABP4, CACNB1, CACNB2, CACNG5, CADM2, CASP4, CASP5, CBFA2T2, CBLB, CBLL1, CBLL2, CBX4, CCDC126, CCDC142, CCDC157, CCDC163, CCDC30, CCDC32, CCDC57,
CCDC68, CCDC92B, CCDC93, CCER2, CCL20, CCL24, CCL5, CCN3, CCNJ, CCNL1, CCNT1, CCNT2, CCR6, CCSER1, CD180, CD24, CD274, CD36, CD55, CD68, CD70, CD79A, CD82, CD83, CD84,
CD9, CD96, CDADC1, CDC14A, CDC34, CDC37L1, CDC42BPG, CDC5L, CDCP1, CDH16, CDH23, CDK5R1, CDKL2, CDKN1A, CDKN1B, CDKN1C, CDKN2A, CDKN2AIP, CDKN2B, CDKN2D, CEBPA, CEBPB, CEL, CELF6, CEP135,
CEP76, CERS2, CERT1, CES3, CFAP141, CFAP20, CFAP53, CFAP92, CFP, CGAS, CGRRF1, CHD2, CHD5, CHD7, CHDH, CHKA, CHMP1B, CHRNA10, CHRNB1, CHST10, CHST2, CHST5, CHST6, CIART, CILP2,
CIPC, CITED2, CKB, CLCN2, CLDN1, CLDN15, CLEC4A, CLGN, CLK1, CLP1, CMPK2, CNBD2, CNDP1, CNIH1, CNIH3, CNNM1, CNNM4, CNR2, COA7, COL11A2, COL2A1, COLEC10, COLEC11, COMMD3-BMI1, COPRS,
COQ8A, COX6B2, CPEB1, CPEB4, CPLX4, CPM, CPNE9, CPT1B, CREBRF, CRIP1, CRIP2, CRKL, CRTAM, CRTC2, CRX, CRYAB, CSF1, CSF2, CSF2RA, CSF3, CSNK2A2, CSRNP2, CSTB, CTRC, CTSK,
CTSL, CTSS, CTSV, CUX2, CWC25, CXADR, CXCL1, CXCL10, CXCL11, CXCL16, CXCL2, CXCL3, CXCL5, CXCL6, CYP1B1, CYP26B1, CYP27B1, CYP2S1, CYSTM1, DACT1, DAPP1, DBF4, DCAF12, DCAF15, DCAF4,
DCAF4L1, DCAF4L2, DCBLD1, DCDC2B, DCP1A, DCUN1D2, DDA1, DDIT3, DDIT4, DDN, DDX39A, DDX51, DEDD2, DENND2C, DEPDC7, DGKB, DGKI, DHDH, DHX58, DIPK2B, DISP2, DKK1, DKK4, DLL3, DLX2,
DMC1, DNAAF1, DNAH12, DNAJA1, DNAJB1, DNAJB11, DNAJB2, DNAJB9, DNAJC24, DNAJC25, DNAJC25-GNG10, DNAJC27, DNAJC5B, DNAL1, DND1, DNM3, DOK3, DPF2, DPP7, DQX1, DRAXIN, DRC5, DSG3, DTX3, DUSP10,
DUSP2, DUSP4, DUSP6, DUSP8, DYNLT2, DYRK1A, DYRK1B, DYRK3, E2F5, E2F6, E2F7, EAF1, EDN1, EFCAB8, EFNA1, EFNA2, EFNA3, EFNB2, EGLN2, EGR2, EHF, EI24, EID2B, EIF4A2, ELAPOR1,
ELF3, ELMO3, ELMOD1, ELMOD3, ELOA, ELOVL3, ELOVL4, EMP3, ENO3, ENTPD1, EPC1, EPC2, EPGN, EPHA2, EPHA6, EPHB3, EPOP, EREG, ERF, ERN1, ERO1B, ESAM, ESM1, ETS2, ETV1,
ETV3, EVI2A, EVI2B, EVPL, EXD1, F11R, FAAP24, FABP3, FAM110B, FAM117B, FAM180A, FAM209A, FAM209B, FAM217B, FAM222A, FAM227A, FAM229A, FAM241A, FAM43A, FAM53C, FAM76B, FBLL1, FBRS, FBXL13, FBXL14,
FBXL20, FBXL22, FBXO27, FBXO32, FBXO48, FBXW10, FBXW10B, FBXW7, FCER1G, FCHO1, FDXR, FEM1B, FERMT3, FGB, FGF18, FGF8, FGFR2, FHDC1, FHIT, FILIP1, FKBP4, FLCN, FLRT3, FLVCR1, FMC1,
FMC1-LUC7L2, FMR1, FNIP2, FOS, FOSB, FOXD4, FOXD4L1, FOXD4L3, FOXD4L4, FOXD4L5, FOXD4L6, FOXN2, FOXO1, FOXO3, FRAT2, FRRS1L, FRS2, FSD2, FTL, FUT2, FUT2BP, FZD3, FZD5, FZD8, G0S2,
GABRR2, GADD45A, GADD45B, GADD45G, GAL, GAN, GARIN4, GCH1, GCNT3, GDF15, GDF9, GDNF, GDPD1, GDPGP1, GEM, GEMIN6, GET4, GFER, GFOD2, GGT6, GJB2, GLA, GLB1L2, GLCCI1, GLRB,
GLUL, GMEB1, GNA13, GNAL, GNG11, GNPDA1, GNRH1, GOLGA7, GORAB, GPATCH3, GPD1, GPNMB, GPR157, GPR162, GPR3, GPR68, GPR75, GPR82, GPRIN3, GREB1, GRHL1, GRIN2C, GRM2, GRPEL2, GRTP1,
GSTO2, GTF2H1, GTF3C4, GYS2, GZMM, H1-0, H1-10, H1-2, H1-4, H2AC18, H2AC19, H2AC21, H2AC25, H2AC4, H2AC8, H2AJ, H2BC11, H2BC13, H2BC18, H2BC5, H3-3A, H3-5, H3C13, H3C14, H3C15,
H3C2, H4C1, H4C11, H4C12, H4C13, H4C14, H4C15, H4C16, H4C2, H4C3, H4C4, H4C5, H4C6, H4C8, H4C9, HAAO, HAL, HAMP, HAP1, HAPLN3, HAPLN4, HBEGF, HCLS1, HDAC9, HDHD3,
HECA, HERC6, HERPUD1, HES1, HES2, HES6, HES7, HEXIM1, HEY1, HGD, HIC2, HINFP, HIPK3, HMCN2, HMGCR, HMGN5, HMOX1, HNRNPH3, HOXA7, HOXA9, HOXB5, HOXB7, HOXB8, HPSE, HRK,
HSD11B1, HSD17B14, HSD17B8, HSF2, HSH2D, HSPA1A, HSPA1B, HSPA4L, HSPB7, HSPB8, HSPH1, HTR7, HYAL1, HYCC2, HYPK, IAPP, ICA1L, ICAM1, ICOSLG, IDO1, IER2, IER3, IER3IP1, IER5, IER5L,
IFFO2, IFI27, IFI27L1, IFI27L2, IFI30, IFI44, IFI44L, IFIH1, IFIT1, IFIT1B, IFIT2, IFIT3, IFITM1, IFITM2, IFITM3, IFNB1, IFNL1, IFNL2, IFNL3, IFNLR1, IGFBP1, IKZF3, IKZF5, IL10, IL1A,
IL1B, IL20RB, IL24, IL33R, IL4I1, IL6, ILF2, IMMP1L, ING1, INHBA, INO80, INO80D, INSIG1, INTS15, IP6K2, IPMK, IQCC, IQCN, IQGAP2, IRAK2, IRF1, IRF7, IRF9, IRGQ, IRS2,
IRX2, ISCU, ISG15, ISG20, ISL2, ITGA10, ITGA2, ITGA2B, ITGA7, ITGA9, ITGB1BP2, ITGB4, ITPKA, IZUMO2, JMJD1C, JUNB, JUND, JUP, KANK4, KANSL1, KANSL1L, KANSL2, KANTR, KAT2A, KAT5,
KBTBD12, KBTBD8, KCNA7, KCNAB1, KCNAB3, KCNH3, KCNJ15, KCNMB1, KCNN3, KCNN4, KCTD2, KDM3A, KDM6B, KDM7A, KDSR, KHDC4, KHK, KIAA1191, KIAA1958, KIF27, KIF5A, KITLG, KLC2, KLF11, KLF2,
KLF3, KLF4, KLF6, KLHDC7B, KLHDC8B, KLHL11, KLHL15, KLHL21, KLHL24, KLHL28, KLHL32, KLHL38, KLHL41, KLRD1, KMT2B, KMT5C, KRR1, KRT17, KRTCAP3, KYNU, L1TD1, LAG3, LAIR1, LAIR2, LAMB3,
LAMC2, LAMTOR3, LAT, LAT2, LAX1, LCK, LDLR, LEF1, LGALS4, LGALS9, LGALS9B, LGALS9C, LGALSL, LGI1, LILRA1, LILRA2, LILRA3, LILRA4, LILRA6, LILRB1, LILRB2, LILRB5, LIME1, LIPG, LMOD3,
LMX1B, LONRF3, LPAR6, LRATD1, LRG1, LRIF1, LRIT3, LRRC37A, LRRC37A2, LRRC37A3, LRRC37B, LRRC4, LRRC58, LRRC66, LRRN4CL, LSM11, LSMEM1, LSMEM2, LTA, LURAP1L, LVRN, LY6G5B, LY6G6C, LYG1, LYPD3,
LYSET, LYST, LYZ, MACC1, MAD2L1BP, MAF, MAFA, MAFB, MAFF, MAFG, MAK, MANEAL, MAP1LC3B, MAP1LC3B2, MAP2K6, MAP2K7, MAP3K13, MAP3K8, MAP3K9, MAP7D2, MAPK13, MAPK8IP2, MARCHF9, MARS2, MARVELD3,
MAS1, MATN4, MBIP, MC1R, MCOLN1, MCTP1, MDM2, MECOM, MED18, MED26, MEF2D, MEFV, MEGF11, MEGF9, METTL21A, MEX3A, MEX3B, MEX3C, MEX3D, MFAP3L, MFAP5, MFSD2A, MGAT4A, MIA, MICA,
MICAL2, MICB, MIDN, MIER1, MIER3, MIOX, MISP3, MKNK2, MKRN2OS, MLF1, MLLT11, MME, MMP1, MMP10, MMP15, MMP3, MOAP1, MOG, MORN3, MOSPD1, MPZL3, MREG, MRGBP, MRM3, MROH6,
MRPL34, MRPL44, MS4A4A, MS4A4E, MSANTD1, MSC, MSL1, MSMO1, MSX1, MTHFD2L, MTRF1L, MTSS1, MX1, MX2, MXD1, MYCL, MYCLP1, MYCT1, MYH3, MYLIP, MYLK3, MYO1A, MYO1G, MYO5C, N4BP2L1,
NAMPT, NANOG, NANOGP1, NANOGP8, NCBP2AS2, NCF1, NCF1B, NCF1C, NCF2, NCMAP, NCOA7, NDUFAF4, NEB, NECTIN1, NECTIN4, NEFM, NEK8, NET1, NEU1, NEURL3, NFATC2, NFKB2, NFKBIA, NFKBIB, NFKBIE,
NFKBIZ, NGFR, NHLH1, NIPA1, NKD1, NLRC3, NLRP12, NMB, NME6, NNAT, NOAZFP, NOCT, NOP56, NPC1, NPC2, NPFF, NPFFR1, NPHS1, NPPC, NPTX1, NR1D1, NR4A1, NR4A2, NR4A3, NR6A1,
NRARP, NRBF2, NRG1, NRG4, NRROS, NSMCE3, NUAK1, NUDT17, NUDT4, NUGGC, NUP210L, NUP42, NUPR1, NUTM2A, NUTM2B, NUTM2D, NUTM2E, NUTM2F, NUTM2G, NWD1, NXF1, NXT2, NYAP2, OAS1, OAS2,
OAS3, OASL, OCIAD2, ODC1, OGDH, OIT3, OLAH, OSBPL11, OSER1, OSGIN2, OSR2, OTUD1, OTUD3, OTUD6A, OVGP1, P2RY2, PABIR3, PAG1, PAK1IP1, PANK1, PAPOLG, PAQR6, PARD6B, PARP16, PARP6,
PARP9, PCDH10, PCDH11X, PCDH11Y, PCDH19, PCDHA10, PCDHB1, PCDHB10, PCDHB9, PCF11, PCGF1, PCGF2, PCGF6, PDCL, PDE4B, PDE4C, PDE6A, PDGFA, PDGFB, PDIK1L, PDK4, PDRG1, PDXP, PDZD2, PECAM1,
PELI1, PER1, PER2, PER3, PFKFB2, PGF, PGM2L1, PGPEP1, PHAF1, PHETA1, PHF12, PHF23, PHF7, PHKG1, PHLDA1, PHLDA2, PI4K2A, PIDD1, PIGA, PIGH, PIGW, PIK3IP1, PIK3R3, PIM2, PIM3,
PIP4P1, PIWIL2, PJVK, PKIA, PLA2G4A, PLA2G4C, PLAC8, PLAU, PLCL2, PLD6, PLEKHA7, PLEKHB2, PLEKHD1, PLEKHF1, PLIN2, PLK2, PLK3, PLPP2, PLSCR1, PMAIP1, PNP, PNRC1, PODXL, POLE3, POLG2,
POLR1C, POLR2H, POLR2K, POM121, POM121B, POM121C, POPDC2, POU2F1, POU2F2, POU3F1, POU3F2, POU5F1, POU5F1B, POU5F2, PPAN, PPAN-P2RY11, PPARGC1A, PPFIA3, PPIF, PPIL6, PPM1D, PPP1R10, PPP1R13B, PPP1R15A, PPP1R18,
PPP1R2, PPP1R2B, PPP1R2P1, PPP1R37, PPP4R3A, PPTC7, PRDM1, PRDM4, PRG2, PRKCG, PROCR, PROSER2, PROX1, PRPH, PRR14, PRR18, PRRG4, PRTG, PRUNE1, PRXL2A, PSD4, PSPN, PTAFR, PTGER4, PTGS2,
PTHLH, PTK6, PTMA, PTP4A1, PTPN6, PTPRH, PWWP2B, PYGM, PYGO2, RAB21, RAB22A, RAB27B, RAB2B, RAB33B, RAB3IL1, RAB44, RAD9A, RALA, RALGDS, RAMAC, RAMACL, RANBP2, RAP2A, RAPGEFL1, RAPSN,
RASD1, RASD2, RASGRF1, RASGRP2, RASGRP3, RASGRP4, RASSF5, RBBP6, RBM18, RBM22, RBM24, RBM33, RBM38, RBM47, RC3H1, RCC1, RCC2, RCE1, RCL1, RCOR2, RCOR3, REC8, RELB, RELT, REM2,
RENBP, RESF1, RFTN2, RFX7, RGS16, RGS17, RGS2, RGS3, RGS4, RGS5, RHBDL1, RHEBL1, RHOB, RHOF, RHOV, RIC3, RIGI, RINL, RIOK3, RIPK2, RIT1, RLF, RMND5A, RND1, RND3,
RNF103, RNF11, RNF122, RNF125, RNF128, RNF139, RNF144A, RNF149, RNF151, RNF19B, RNF222, RNF227, RNF38, RNF44, RNF7, RNPC3, ROPN1L, RORA, RPIA, RPL39, RPP25, RPS19, RPS27, RPS6KA1, RPS6KA5,
RRAD, RRAGC, RRAGD, RRN3, RRN3P2, RSAD2, RSBN1, RSKR, RSPH4A, RSRC2, RSRP1, RUNDC1, RYBP, S100A14, S100A4, SACK1E, SALL1, SAP18, SAP25, SARAF, SAT1, SAT2, SATB2, SBNO1, SBSN,
SCAF4, SCARF1, SCD, SCG2, SCIMP, SCIN, SCRG1, SCX, SDE2, SEC11C, SEC14L4, SELENOK, SELPLG, SEMA4C, SEMA6C, SEMA6D, SENP8, SEPHS2, SERPINB10, SERPINB2, SERPINE2, SERTAD1, SESN1, SESN2, SETD1A,
SFN, SGK1, SGSM1, SHISA9, SHOX2, SIGLEC10, SIGLEC11, SIGLEC16, SIRT1, SIRT6, SIRT7, SLBP, SLC12A6, SLC13A4, SLC14A1, SLC14A2, SLC16A14, SLC16A6, SLC17A7, SLC19A2, SLC19A3, SLC1A3, SLC20A1, SLC22A4, SLC23A3,
SLC25A25, SLC25A30, SLC25A33, SLC25A34, SLC25A36, SLC25A38, SLC26A11, SLC26A4, SLC26A5, SLC28A2, SLC2A14, SLC2A3, SLC2A5, SLC30A2, SLC35E4, SLC37A2, SLC39A2, SLC3A2, SLC43A2, SLC44A4, SLC4A1, SLC5A5, SLC60A2, SLC61A1, SLC67A2,
SLC6A11, SLC6A12, SLC6A13, SLC6A15, SLC6A4, SLC6A8, SLC71A1, SLFN14, SMG8, SMIM13, SMIM3, SMIM31, SMOX, SNAI1, SNIP1, SNORC, SNRK, SNX16, SNX22, SNX9, SOD2, SOST, SOWAHC, SOX15, SOX4,
SOX9, SPACA6, SPACDR, SPAG1, SPATA25, SPATS1, SPEF1, SPHK1, SPIB, SPIRE1, SPN, SPPL3, SPRING1, SPRY1, SPRY2, SPRY4, SPTY2D1, SQSTM1, SREK1IP1, SRGAP2, SRRT, SS18L1, SSTR2, ST6GAL2, ST8SIA4,
ST8SIA5, STAB1, STAC2, STC1, STK38L, STOX1, STRIP2, STX11, STX1A, STX3, SULT1B1, SUPV3L1, SVOP, SYF2, SYN3, SYNDIG1L, SYP, SYPL1, SYPL2, SYT14, SYT7, TAB3, TAF1A, TAF5, TAF7,
TAF8, TAMALIN, TAP1, TAS2R4, TAT, TBC1D22B, TBCC, TBKBP1, TBR1, TBX3, TCAP, TCEAL1, TCF23, TCIM, TENT4B, TENT5A, TEPSIN, TERF2IP, TET3, TEX14, TF, TFAP2E, TFPI2, TG, TGIF1,
TGM1, THAP2, THAP3, THBD, THOC6, TIE1, TIGD3, TIMM8A, TIMP1, TINCR, TLCD2, TLE3, TLR7, TM4SF1, TMA7, TMA7B, TMBIM6, TMC7, TMCC3, TMED7, TMED7-TICAM2, TMEM140, TMEM145, TMEM156, TMEM158,
TMEM169, TMEM170A, TMEM183A, TMEM183BP, TMEM212, TMEM213, TMEM222, TMEM236, TMEM35A, TMEM38A, TMEM38B, TMEM62, TMEM81, TMEM86B, TMEM88, TNF, TNFAIP2, TNFAIP3, TNFAIP6, TNFRSF10A, TNFRSF10B, TNFRSF10C, TNFRSF10D, TNFRSF4, TNFRSF9,
TNFSF10, TNFSF13B, TNFSF15, TNFSF9, TNRC6C, TOB1, TOLLIP, TP53INP1, TRAF1, TRAF4, TRIAP1, TRIB1, TRIB3, TRIM11, TRIM21, TRIM26, TRIM36, TRIM47, TRIM72, TRPM8, TSC22D1, TSC22D3, TSGA10, TSGA13, TSPAN12,
TSPAN13, TSPYL2, TTC9B, TUSC1, TUSC2, TXK, TXNIP, TYMP, TYW1, TYW1B, UAP1L1, UBALD2, UBAP1L, UBE2D1, UBE2Q1, UBL5, UBN2, UCP3, ULBP1, ULBP2, ULBP3, ULK3, UNC119, UNC13D, UNG,
UPK1B, UPP1, UQCC4, UQCC6, UQCRB, USF1, USF2, USHBP1, USP18, USP41P, USP42, USPL1, UTP25, UTS2R, VAMP2, VANGL2, VAT1, VCPKMT, VEGFA, VGF, VHL, VPS37B, VSIG1, VWA7, VWCE,
WDPCP, WDR31, WDR35, WDR47, WDR74, WDR97, WEE1, WHAMM, WHRN, WNT7B, WRAP53, WTAP, XAF1, XDH, YAF2, YJEFN3, YOD1, YPEL2, YPEL3, YPEL5, YRDC, YTHDC1, ZBTB10, ZBTB2, ZBTB34,
ZBTB37, ZBTB43, ZBTB6, ZBTB8A, ZBTB8B, ZBTB9, ZC3H10, ZC3H12A, ZC3H12C, ZC3H12D, ZC3HAV1, ZCCHC10, ZCCHC12, ZCCHC14, ZCCHC18, ZCCHC2, ZCCHC3, ZCCHC8, ZFAND2A, ZFP30, ZFP36, ZFP36L1, ZFP37, ZFP82, ZFYVE1,
ZIK1, ZMYM5, ZMYND10, ZNF117, ZNF124, ZNF136, ZNF143, ZNF160, ZNF213, ZNF219, ZNF250, ZNF263, ZNF267, ZNF274, ZNF317, ZNF322, ZNF329, ZNF333, ZNF347, ZNF354A, ZNF354B, ZNF383, ZNF384, ZNF385A, ZNF420,
ZNF426, ZNF428, ZNF436, ZNF454, ZNF473, ZNF48, ZNF483, ZNF490, ZNF551, ZNF557, ZNF558, ZNF566, ZNF569, ZNF574, ZNF592, ZNF595, ZNF597, ZNF608, ZNF665, ZNF667, ZNF670, ZNF689, ZNF697, ZNF708, ZNF716,
ZNF718, ZNF726, ZNF728, ZNF732, ZNF768, ZNF8, ZNF821, ZNF836, ZNF841, ZNF878, ZNF880, ZNF90, ZSCAN12, ZSCAN4
